Organism: Mus musculus
Source: singleCellBase
Tissue: Kidney

Markers, PMID 32051345 (4):
- Nkg7 (natural killer cell group 7 sequence)
- Ifng (interferon gamma)
- Ccl5 (C-C motif chemokine ligand 5)
- Ccl4 (C-C motif chemokine ligand 4)

Markers, PMID 32051345 (3):
- Tmem176a (transmembrane protein 176A)
- Il17a (interleukin 17A)
- Tmem176b (transmembrane protein 176B)

Markers, PMID 31689386 (1):
- Thy1 (thymus cell antigen 1, theta)

Markers, PMID 32051345 (4):
Ccr7, Lef1, Satb1, Sell

Markers, PMID 32051345 (4):
Ikzf2, Il2ra, Klrg1, Foxp3

Markers, PMID 31754020 (1):
- Cd3e (CD3 antigen, epsilon polypeptide)

Markers, PMID 32571916 (1):
Cd247

Cell type: T cells, Kidney
Subtypes: T helper 1 effector cells; T helper 17 cells; T lymphocytes cells; Naive T cells; Regulatory T cells (Treg)
Papers: Immune cell landscaping reveals a protective role for regulatory T cells during kidney injury and fibrosis | Single-Cell Profiling Reveals Sex, Lineage, and Regional Diversity in the Mouse Kidney | Murine single-cell RNA-seq reveals cell-identity- and tissue-specific trajectories of aging | Cell profiling of mouse acute kidney injury reveals conserved cellular responses to injury
